Organism: Danio rerio
Source: Gene Ontology annotations
Aspect: biological process
Evidence codes: IEA electronic annotation

Genes annotated directly (2):
- rdh10b (retinol dehydrogenase 10b): involved in, IEA
- rapgef4a (Rap guanine nucleotide exchange factor 4a): involved in, IEA

Further genes annotated to more specific terms (74):
aacs, ace, aldh8a1, apc, asmt, cckar, cckbrb, chga, cobll1a, cyp11a1.2, cyp17a1, cyp19a1a, cyp26a1, cyp26b1, dgat2, dio1, dio3a, duox, enpep, fshb, gcga, gcgb, gck, hmx4, hnf1ba,
hnf1bb, hsd17b1, hsd17b12a, hsd17b12b, hsd17b2, htr1aa, ide, kdm1a, klc2, lef1, lhb, lrata, lratb.1, mcu, mtnr1ba, mtnr1bb, nmba, park7, pcsk1nl, ptprn2, ptprna, ptprnb, rdh12, rdh12l, rdh14b,
rdh20, rdh8b, retsat.2, rfx3, rfx6, rpe65a, rpe65b, rpe65c, si:ch211-132f19.7, si:dkey-177p2.18, si:dkey-206f10.1, si:dkey-211g8.9, si:dkey-30k22.5, si:dkey-73n8.3, si:dkey-94e7.2, slc16a10, slc16a2, sult1st2, syt7a, syt7b, tle3a, uqcc2, vip, zmp:0000001048

GO term: regulation of hormone levels
Any process that modulates the levels of hormone within an organism or a tissue. A hormone is any substance formed in very small amounts in one specialized organ or group of cells and carried (sometimes in the bloodstream) to another organ or group of cells in the same organism, upon which it has a specific regulatory action.
Identifier: GO:0010817
Parent terms: is a regulation of biological quality
Child terms with annotated genes: regulation of angiotensin levels in blood (2); hormone transport (9); regulation of hormone metabolic process (8); hormone metabolic process (39); regulation of hormone secretion (22)
